Organism: Mus musculus
Source: Mouse Genome Informatics, Mammalian Phenotype annotations of single-gene genotypes

Genes whose perturbation gives this phenotype (4):
- Gucy2e (guanylate cyclase 2e): Gucy2e<tm1Gar>/Gucy2e<tm1Gar> PMID:17255100
- Rorb (RAR-related orphan receptor beta): Rorb<hstp-2J>/Rorb<hstp-2J> PMID:37300435
- C1qtnf5 (C1q and tumor necrosis factor related protein 5): C1qtnf5<tm1.1Itl>/C1qtnf5<+> PMID:21349921
- Prph2 (peripherin 2): Prph2<em1Sal>/Prph2<em1Sal> PMID:37914688

Phenotype: abnormal retina cone cell inner segment morphology
any structural anomaly of the retinal cone cell region which contains the machinery of the cell (mitochondria, golgi, endoplasmic reticulum, etc) and where opsin molecules are assembled and passed to be part of the outer segment region
Identifier: MP:0008448
Synonyms: abnormal retinal cone cell inner segment morphology
Parent terms: is a abnormal retina cone cell morphology; is a abnormal photoreceptor inner segment morphology
